# RNA nuclease activity

Organism: Nakaseomyces glabratus CBS 138
Source: Gene Ontology annotations
Aspect: molecular function
Evidence codes: IDA direct assay; IEA electronic annotation

Catalysis of the cleavage of phosphodiester bonds in chains of RNA.

Genes annotated directly (1):
- DSS1 (exoribonuclease II): enables, IDA PMID:29311576; IEA

Genes annotated directly: enables, IEA (4):
CAGL0H04411g, CAGL0L05874g, SSD1, IRE1

Further genes annotated to more specific terms (15):
- CAGL0C01925g
- CAGL0E02585g
- CAGL0E03520g
- CAGL0G01991g
- CAGL0H06149g
- CAGL0I06457g
- CAGL0I09636g
- CAGL0J04246g
- CAGL0J04928g
- CAGL0J06820g
- CAGL0M05159g
- CAGL0M07513g
- NUC1 (ribonuclease)
- POP2 (CCR4-NOT core DEDD family RNase subunit POP2)
- RPR1

Identifier: GO:0004540
Synonyms: ribonuclease activity
Parent terms: is a nuclease activity; is a catalytic activity, acting on RNA
Child terms with annotated genes: RNA endonuclease activity (11); RNA exonuclease activity (6); tRNA-specific ribonuclease activity (1); double-stranded RNA-specific ribonuclease activity (4)
